TORC1 signaling
Candida dubliniensis CD36, Gene Ontology annotations

A series of intracellular molecular signals mediated by TORC1; TOR (target of rapamycin) in complex with at least Raptor (regulatory-associated protein of TOR), or orthologs of, and other signaling components.

Identifier: GO:0038202
Synonyms: TORC1 signal transduction
Parent terms: is a TOR signaling
Aspect: biological process
Evidence codes: IEA electronic annotation

Genes annotated directly: acts upstream of or within, IEA (4):
CD36_05940, CD36_31570, SCH9, TOR1
